# G95865ZB

Organism: Homo sapiens
Source: Enrichr library GlyGen Glycosylated Proteins 2022
Set type: proteins carrying a glycan
Resource: https://www.glygen.org/

Genes (16):
- APOB (apolipoprotein B)
- APOD (apolipoprotein D)
- CFH (complement factor H)
- CP (ceruloplasmin)
- CTSC (cathepsin C)
- F2 (coagulation factor II, thrombin)
- HP (haptoglobin)
- ITGA2 (integrin subunit alpha 2)
- KLK3 (kallikrein related peptidase 3)
- LAMP2 (lysosome associated membrane protein 2)
- MET (MET proto-oncogene, receptor tyrosine kinase)
- PCYOX1 (prenylcysteine oxidase 1)
- PON1 (paraoxonase 1)
- PPT1 (palmitoyl-protein thioesterase 1)
- SSR1 (signal sequence receptor subunit 1)
- SYPL1 (synaptophysin like 1)
